Organism: Danio rerio
Source: FishEnrichr library GO Biological Process GeneRIF Predicted zscore
Set type: genes predicted for the term from their co-expression with genes already linked to it

Genes (78):
- cenpw (centromere protein W)
- fbl (fibrillarin rRNA 2'-O-methyltransferase)
- rbm24a (RNA binding motif protein 24a)
- mos (MOS proto-oncogene, serine/threonine kinase)
- polr1d (RNA polymerase I and III subunit D)
- tpm4a (tropomyosin 4a)
- ldb3a (LIM domain binding 3a)
- ranbp9 (RAN binding protein 9)
- psmd10 (proteasome 26S subunit, non-ATPase 10)
- gas6 (growth arrest specific 6)
- rnf207b (ring finger protein 207b)
- qtman (queuosine-tRNA mannosyltransferase)
- lrrc39 (leucine rich repeat containing 39)
- nme2b.1 (NME/NM23 nucleoside diphosphate kinase 2b, tandem duplicate 1)
- smad1 (SMAD family member 1)
- sec13 (SEC13 homolog, nuclear pore and COPII coat complex component)
- mustn1b (musculoskeletal, embryonic nuclear protein 1b)
- mt2 (metallothionein 2)
- gpx4b (glutathione peroxidase 4b)
- cnpy1 (canopy FGF signaling regulator 1)
- park7 (parkinson protein 7)
- nppb (natriuretic peptide B)
- pdcd2 (programmed cell death 2)
- avd (avidin)
- arf5 (ADP-ribosylation factor 5)
- gfer (growth factor, augmenter of liver regeneration (ERV1 homolog, S. cerevisiae))
- tnnt2a (troponin T type 2a (cardiac))
- cdk2 (cyclin dependent kinase 2)
- dpy30 (dpy-30 histone methyltransferase complex regulatory subunit)
- unga (uracil DNA glycosylase a)
- dlst (dihydrolipoamide S-succinyltransferase)
- selenoh (selenoprotein H)
- polr1c (RNA polymerase I and III subunit C)
- ruvbl1 (RuvB-like AAA ATPase 1)
- nop10 (NOP10 ribonucleoprotein homolog (yeast))
- zar1 (zygote arrest 1)
- utp25 (UTP25 small subunit processor component)
- msrb3 (methionine sulfoxide reductase B3)
- hspb7 (heat shock protein family B (small) member 7)
- aurkb (aurora kinase B)
- nppa (natriuretic peptide A)
- elavl2 (ELAV like RNA binding protein 2)
- gapdh (glyceraldehyde-3-phosphate dehydrogenase)
- vdac2 (voltage-dependent anion channel 2)
- bmp15 (bone morphogenetic protein 15)
- rps19 (ribosomal protein S19)
- trim63a (tripartite motif containing 63a)
- glrx3 (glutaredoxin 3)
- uqcrb (ubiquinol-cytochrome c reductase binding protein)
- rtn4a (reticulon 4a)
- kcnh6a (potassium voltage-gated channel subfamily H member 6a)
- msna (moesin a)
- prmt6 (protein arginine methyltransferase 6)
- ddx27 (DEAD-box helicase 27)
- kri1 (KRI1 homolog)
- dhfr (dihydrofolate reductase)
- snu13b (SNU13 homolog, small nuclear ribonucleoprotein b (U4/U6.U5))
- gar1 (GAR1 ribonucleoprotein)
- eif1axb (eukaryotic translation initiation factor 1A X-linked b)
- hspb11 (heat shock protein, alpha-crystallin-related, b11)
- aurka (aurora kinase A)
- hspb1 (heat shock protein family B (small) member 1)
- nxt2 (nuclear transport factor 2-like export factor 2)
- eif4ebp3l (eukaryotic translation initiation factor 4E binding protein 3, like)
- rpl36 (ribosomal protein L36)
- rpl22 (ribosomal protein L22)
- smyd5 (SMYD family member 5)
- asz1 (ankyrin repeat, SAM and basic leucine zipper domain containing 1)
- actn2b (actinin, alpha 2b)
- ak2 (adenylate kinase 2)
- dtnba (dystrobrevin, beta a)
- naa10 (N-alpha-acetyltransferase 10, NatA catalytic subuni)
- ube2ia (ubiquitin-conjugating enzyme E2Ia)
- metap2b (methionyl aminopeptidase 2b)
- dkc1 (dyskerin pseudouridine synthase 1)
- naxe (NAD(P)HX epimerase)
- psenen (presenilin enhancer, gamma-secretase subunit)
- nkx2-5 (NK2 homeobox 5)

Gene set: skeletal muscle atrophy (GO:0014732)
